negative regulation of receptor catabolic process
Rattus norvegicus, Gene Ontology annotations

Any process that stops, prevents or reduces the frequency, rate or extent of receptor catabolic process.

Identifier: GO:2000645
Synonyms: negative regulation of receptor breakdown; negative regulation of receptor catabolism; negative regulation of receptor degradation
Parent terms: is a negative regulation of catabolic process; is a negative regulation of macromolecule metabolic process; is a regulation of receptor catabolic process
Regulates: negatively regulates receptor catabolic process
Child terms with annotated genes: negative regulation of low-density lipoprotein particle receptor catabolic process (3)
Aspect: biological process
Evidence codes: IMP mutant phenotype

Genes annotated directly (1):
- Mtmr2 (myotubularin related protein 2): involved in, IMP PMID:20410104

Further genes annotated to more specific terms (3):
Anxa2, Pcsk5, Furin
